# gonadotropin hormone-releasing hormone activity

Organism: Sus scrofa
Source: Gene Ontology annotations
Aspect: molecular function
Evidence codes: IBA biological aspect of ancestor; IEA electronic annotation

The action characteristic of gonadotropin hormone-releasing hormone (GnRH), any of a family of decapeptide amide hormones that are released by the hypothalamus in response to neural and/or chemical stimuli. In at least mammals, upon receptor binding, GnRH causes the release of follicle-stimulating hormone (FSH) and luteinizing hormone (LH) by the anterior pituitary.

Genes annotated directly (2):
- GNRH1 (gonadotropin releasing hormone 1): enables, IEA; IBA
- GNRH2 (gonadotropin releasing hormone 2): enables, IBA

Identifier: GO:0005183
Synonyms: GnRH activity; gonadotrophin hormone-releasing hormone activity; LH/FSH-RF; LHRH activity; luteinizing hormone-releasing factor activity; luteinizing hormone-releasing hormone activity
Parent terms: is a hormone activity
